Organism: Homo sapiens
Source: Gene Ontology annotations
Aspect: molecular function
Evidence codes: IBA biological aspect of ancestor; IDA direct assay; IEA electronic annotation; IMP mutant phenotype; ISS sequence or structural similarity; TAS traceable author statement

Genes annotated directly (2):
- HMOX1: enables, IMP PMID:11121422; IDA PMID:17915953; IMP PMID:19556236; IDA PMID:7703255; 4 more
- HMOX2: enables, IDA PMID:1575508; IDA PMID:7890772; IEA; IBA

GO term: heme oxygenase (decyclizing) activity
Catalysis of the reaction: heme b + 3 O2 + 3 reduced [NADPH-hemoprotein reductase] = biliverdin + CO + Fe2+ + H+ + 3 H2O + 3 oxidized [NADPH-hemoprotein reductase].
Identifier: GO:0004392
Synonyms: haem oxygenase (decyclizing) activity
Parent terms: is a oxidoreductase activity, acting on paired donors, with incorporation or reduction of molecular oxygen, reduced flavin or flavoprotein as one donor, and incorporation of one atom of oxygen
